Organism: Homo sapiens
Source: CellMarker 2.0
Tissue: Brain
Condition: Glioblastoma

Marker genes (16):
- VCAN (versican): experiment (PMID 33782623)
- LGALS3 (galectin 3): experiment (PMID 33782623)
- LYZ (lysozyme): experiment (PMID 33782623)
- FCER1G (Fc epsilon receptor Ig): experiment (PMID 33782623)
- IL1B (interleukin 1 beta): experiment (PMID 33782623)
- CD14 (CD14 molecule): experiment (PMID 33782623)
- ZEB2 (zinc finger E-box binding homeobox 2): experiment (PMID 33782623)
- CD300E (CD300e molecule): experiment (PMID 33782623)
- S100A9 (S100 calcium binding protein A9): experiment (PMID 33782623)
- TSPO (translocator protein): experiment (PMID 33782623)
- F13A1 (coagulation factor XIII A chain): experiment (PMID 33782623)
- SERPINA1 (serpin family A member 1): experiment (PMID 33782623)
- CD163 (CD163 molecule): experiment (PMID 33782623)
- CCR2 (C-C motif chemokine receptor 2): experiment (PMID 33782623)
- FCN1 (ficolin 1): experiment (PMID 33782623)
- ANXA2 (annexin A2): experiment (PMID 33782623)

Cell type: Conventional dendritic cell 2b(cDC2b), Brain, Glioblastoma
Papers: Single-cell profiling of myeloid cells in glioblastoma across species and disease stage reveals macrophage competition and specialization. Nature neuroscience 2021 (PMID 33782623)
